# into

Organism: Homo sapiens
Source: Harmonizome dataset GeneRIF Biological Term Annotations
Set type: biological term
Association: gene-biological term associations from literature-supported statements describing functions of genes
Measurement: association by literature curation

Genes (2627):
FTMT, MAPK3, PRDX3, CCL11, CDC45, TTR, UBE2V2, CDT1, DCLRE1C, SH3YL1, PTK7, SLC47A1, MAOA, NCKIPSD, GPC3, DMPK, BIRC7, ELOC, LAMA3, NEWENTRY, HMBS, MLXIPL, MMP9, ST8SIA1, ARC,
FGF2, UMOD, VAV1, CYP7A1, CX3CL1, HNF1A, AQP8, SCN5A, GGH, RNF43, THY1, HCN4, ELAVL1, CXXC1, CXCL1, ATM, CBLB, FST, LRP6, SNAP23, F9, TBCB, SAMHD1, CRY2, MYBL2,
PSPN, MCM3AP, ABCG2, SEC23A, SLC25A4, KCNMB1, NAT1, IL32, ZAP70, FBN1, PPP1CC, BCS1L, GLI3, SACS, IRAK1, RHD, AMY2A, FIBCD1, SOD2, ATXN3, EXOSC10, CCL16, TYMS, NCF2, APOBEC3B,
IGF1R, GPER1, MIR128-1, MYO5A, PTOV1, CFL1, KAT8, RASA1, UHRF1, USO1, ADD1, MUL1, IDO1, L3MBTL1, TNF, PCMT1, RYR1, SH3BP1, RASSF2, DIS3, CDH1, PLEKHG4, LHCGR, EPB41L3, RBPJ,
MC1R, HDAC7, TLR9, USP11, GDF15, BCAR1, OAS1, IL2, NEK2, MECP2, H3-3A, IFNW1, MMUT, STAT6, KLF6, POU5F1, RASA4, EMP2, SLC15A1, HSD11B2, KLK4, GRIA1, ERCC4, PON1, HRH3,
ADRB2, ESRRG, KLK3, ITGA4, CAMK2N2, MIR630, IMPDH2, HTRA2, IL23A, FHL2, OPRD1, SART3, LDHA, DUX1, TERC, MSLN, MIR1-2, HLA-DRA, SST, PTGFRN, HSP90AA1, SF1, SDCBP, DNAJB6, SHANK2,
SIX6, SNIP1, ANOS1, GRB14, MIR489, SYT1, PLIN3, PKP3, DACT1, CD82, SLC35A1, SORBS1, ACKR1, ANO1, IDH1, IGL, HNRNPA2B1, HCAR2, PF4V1, CYP24A1, UNG, HTN3, GRN, PLD1, FECH,
ISG15, FOXM1, PDPK1, TAF4B, DEFB1, CLASP1, LAMB3, MAGOHB, TMPRSS4, SHMT1, LTF, APOA2, SATB1, NR1H4, MACROH2A1, KIF11, AQP10, RARB, MUC5B, HLA-A, PER1, BUB1, OXSR1, SLC12A3, GJB3,
RAB5A, CCL21, AGTR1, PROCR, IL1A, C4B, MAP2, IFIH1, POLH, ASH2L, HAP1, CD4, LYN, CAD, ATAD3A, NOS2, ARF1, CDH2, SLC5A5, MUCL1, PPBP, ELANE, AKAP10, PRMT5, HSPB1,
DNM1, MBD2, NFYC, PRKAG1, MAPKAP1, ITGAV, SGPP1, SEPTIN9, STK38, PTP4A3, CD68, SERPINB3, DSPP, CCNE1, EIF4G1, ITGAM, BST2, SPP1, EBF3, FADD, SLC39A1, AQP3, FCGR1A, ACVR1, KPNA4,
RABGEF1, CXCL12, BAG1, TLR4, POLB, WDFY3, IRF2BP1, SNCB, SERPINB5, PTH, BDKRB2, EPAS1, TEK, MIR181A2, GPT, SMPD1, PHKG2, CLDN2, CCL23, ARG2, IFT57, SLC17A9, MDC1, SLC17A3, ECT2,
FERMT3, KIR2DL4, PRPF8, MIR499A, IGFBP2, GJB2, TNFSF4, MBD1, FAF1, COL25A1, RPLP0, NRG1, ISCU, TRPM7, SLC1A3, SERPINA1, MYH11, LGALS9, CHM, SMARCD3, RBBP4, ARHGAP26, HERPUD1, GOPC, ADM,
THAP1, NPY, MIR21, NOTCH1, MALT1, TIMP4, CCND1, APOBEC3H, LCE2B, PSMB4, EPO, ATOH7, PINK1, CRADD, DSG2, PDIA3, F3, CRY1, IGLC1, FFAR1, PRLR, PGRMC1, MMP14, ID2, ALDH2,
CYP2D6, SIRT1, SMN1, BCO1, COL9A3, KSR1, BCL2A1, YAP1, LRTOMT, ERVW-1, GLRX3, CD1D, BSG, NEUROG2, SRY, CSF2, NR1I2, UBE2V1, FOLR2, FGFR4, NTN1, IL31RA, GSN, TH, MRS2,
PTRH2, LRRN3, CREB3L1, MTA1, MIR7-1, DST, PRKN, CD164, FCGR2B, VPS35, UBE2L3, CYP19A1, MIR20B, UBE2T, CR2, ANPEP, TSFM, DROSHA, TGM2, ABHD5, ACE, MIR506, LRPAP1, EPN1, REST,
PAFAH1B1, SRC, UQCC2, PTAFR, GNAI2, MAPKAPK5, NEDD4L, SELE, EIF1, AQP2, CD38, PROC, MIR155, TNFSF10, PARN, FGF12, MIR145, RAB11FIP1, ADAM17, COL6A3, CCT5, FCER1G, HOXA10, NDUFAF6, LIMK1,
VTRNA2-1, ELN, NEAT1, CUL1, DTNBP1, NANOG, TGM3, CSMD1, NPC1L1, MAP1LC3A, EZH2, HMGA1, TRA, AHRR, DUSP3, KISS1, CHCHD3, CD83, RAB35, MYBPC3, ABCC4, ABCB4, WNT2, MAGOH, HDGF,
USP30, MTCH1, MIR125A, OLFM4, LINC00312, TFRC, UCHL5, LTA, BDKRB1, XIAP, HNRNPK, AMH, TBX2, POMC, PDHX, HMGA2, VTCN1, IL3, CASP1, ALCAM, MBNL1, PRELP, PTGS2, PTPN3, RN7SL1,
SLC2A3, RLN1, ERCC1, CHRNA7, PSMD1, TOMM70, FGF23, LRP5, KISS1R, PDCD4, UGT1A3, MIR133A1, CST9L, MYOD1, KRT13, MIR150, SPECC1L, SLC27A2, RMND5A, MTNR1B, SERPINF1, GPSM1, COX6B1, CCS, MATK,
B2M, SET, FBXW7, TNFSF11, IL1R1, ITGA6, NOTCH4, GLRX, PATJ, COL2A1, EEA1, TLR5, WIPI2, CYLD, SPINK5, OBSCN, TP53, CRHR1, BAX, AFF2, APBA3, CDC37L1, KRAS, ADORA2A, AIRE,
ALB, SYK, KLF1, SLC25A33, TGFBI, XRCC1, EIF4E, NLRP1, BRF1, KIT, LRP8, PRMT1, HFE, S100A6, YBX1, NFYA, CACYBP, CDKN1A, FMNL2, MAPK1, GAB2, ADH5, AR, NOTCH3, SIRT2,
CD209, PDGFRA, PRPF6, AS3MT, PRDX6, KCNU1, CHD6, MGMT, EGLN1, AATF, KCNH2, DSC2, CASC3, FADS2, CHIT1, IFNG, HLA-B, TIA1, CSF1R, ALPL, MSH3, FGA, CDC14A, OLR1, POP1,
CYB5A, FKBP1A, RXFP1, CXCR2, MT-TL1, MYLK, B4GALT1, GNPTAB, CLDN3, MASP1, PANX1, TMSB15A, GLTP, TAPBP, SPIB, TRPV5, ZC3H12A, LPP, ADAM12, SLCO1B3, IFNB1, XPA, KL, SH3PXD2A, ASF1A,
CXCL5, PLK3, TRIM63, LINGO1, GSTZ1, EXTL2, SDC4, DYSF, PLIN2, CTCFL, TDG, GJB4, CCL19, LDLR, GADD45G, IL1B, ANGPTL1, MMAA, CLDN4, NOL3, SLBP, TNFRSF8, TNFRSF10B, TGFA, NPC1,
GPI, MAF, PLAT, AKAP8, KLRK1, PRKCA, SCARB2, PAX6, IRF4, CLDN9, APOA1, ZNRF3, BCL2, DMC1, FOXO1, ABCB11, TUBB, CALB2, S1PR1, RAB43, ATXN10, RARRES2, PTPRQ, VEGFC, LRSAM1,
BCR, NOD1, BRCA2, PAX5, ATOH1, LGALS3BP, TNFSF12, SLC33A1, F2RL3, ENPP1, ADAMTS13, FAP, MSMB, SELL, RXFP2, RPS4Y1, PNPLA3, PINX1, TOX4, SNX17, CCR8, GAD2, CD80, PABPC1, LIPF,
CMA1, IL10, SCAMP3, KEAP1, VDAC1, RAPH1, EXOSC6, ABCG5, COX5A, BTK, EWSR1, EXOSC7, PPFIA2, GAS7, DCN, SDC1, NR3C2, ISL1, TNRC6A, APLNR, DEDD, TGM1, IDH2, SRF, NUCLEOLIN,
LILRB1, GNL3, FBXO5, VSX1, MESP1, EPCAM, CA2, G6PD, CYCS, FLT3LG, CENPT, ENG, BCHE, FANCE, UGT2B10, MTHFR, GSR, JUNB, MB, PRPF31, NR4A2, KCNC1, KCNQ3, ORAI2, SLC39A6,
HMOX1, GLUD1, MIR208B, COX7B, CFH, NAAA, KCND3, IRF5, BIRC6, TKT, SFN, LYZ, GRIA2, RAB31, SURF1, MICB, TBX3, BAK1, PEX5, CCL4, TET1, IL1RN, CLU, SLC5A3, CCN5,
RASSF1, SFTPC, CCNB1, CXCL10, S1PR2, NPPB, APP, LY96, CXCL17, GATA1, STIL, SRPX2, PDE6D, IL15RA, NAA25, FUS, PPP1CA, BCORL1, FGFR1, WTIP, MET, POLA1, SEPTIN2, CAV1, IKBKG,
GUCA2A, SPTAN1, UBE2I, PPIE, TRH, CCR7, CD3E, SLC8A2, RGS2, MSH5, SIGLEC7, STK4, AGO1, SLC5A4, SAP18, ATXN1, PLA2G6, PCA3, KRT79, SMARCA4, MIR7-2, PGAP3, ZRANB3, ROBO3, TBXT,
AAAS, TINF2, SEH1L, PRKCD, PALLD, EGF, CXCL2, ALK, BCL2L11, TMSB4X, PEBP1, ERVK-6, SLC17A5, MYO5C, IL4, CADM3, TBX20, NFYB, CLCA1, ATP7A, EIF3A, PALB2, BMP2, FOXC1, TMEM184C,
PRKAB2, MYD88, FXN, KLF2, CASP6, CSF1, ADGRL4, HLA-G, ACVRL1, DCTN1, DIABLO, UBA5, CNR1, POLR2A, DAB2IP, HSD17B7, MBD3, RAG2, RAPGEF4, GEN1, USP1, HSPG2, GPA33, AGR2, HDAC1,
LGR5, NFATC2, CCN2, LILRB5, DFFB, COL1A1, IL9, MIR199A2, KCNN4, GRIN1, IGF1, SMARCB1, CTNNB1, DDX4, THBS2, MSI1, SLC8A3, GNRHR, PIK3CG, HPGD, LAT2, CD69, F5, PDGFA, SMARCA2,
GPR34, SLC19A2, REG3A, IL12A, BID, WNT5A, ARNT2, HSPA8, NR2F2, SERPINI1, KLF8, PABPN1, ST14, CXCL8, CUL7, AURKB, GRM5, APOH, ENO2, CYP27A1, NDEL1, CD84, SELENOP, SLC2A5, STK11,
BLOC1S1, DMD, NUP153, BPIFA1, CHD5, COX6A1, PTGIS, SLC22A7, TXNL1, ATXN7, SFTPA1, COL3A1, AZGP1, APCS, ID4, PREPL, UBIAD1, F10, NT5E, JUP, DKK3, MYB, FGF1, GJA1, TCERG1,
LTBP1, IL17RA, TNFRSF11A, SLC5A1, ABCC2, PSMA7, EIF5, HSPB2, SF3B1, BMP7, SPI1, CCL1, RPAIN, EREG, CCL2, RAN, TLR3, CYP2J2, S100B, ATP13A2, TCF12, SDF4, MIR373, TLR6, CXCL16,
SAA1, FANCM, DEFA5, CD24, NFE2L2, NEU4, APOC2, VTN, HNRNPA1, TNFRSF6B, UGT1A1, TGFB1, GNE, COL18A1, PEX16, FSHR, SLC29A1, DPT, MBL2, GDF3, CST3, LGALS1, CA3, STK25, MIR218-1,
LTB4R, APH1A, MC4R, TOMM7, CCR5, CXCL9, SOX2, F11, LRP10, TPSAB1, ZNF239, CAPN1, MMP3, COX4I1, FRG2, RACK1, S100A4, CENPO, PTHLH, P2RY12, AOC3, GATA6, WNT1, TSPAN8, EZR,
CASR, NF1, PRDX1, GSK3B, NDRG2, MYO6, ITGB1, SDHA, CD200, TOR1B, ITPR1, NALCN, MIR451A, ANTXR1, ARHGAP32, TUBB3, ABCB9, ZG16B, FXYD2, NTRK1, MIXL1, PCNT, WWOX, LGR4, MERTK,
DUX4L1, DTNB, MUSK, MKNK1, PEX7, ZNF217, DDX3Y, ITGB3BP, HTR1A, NFKB2, GHR, MUC1, PLXNA3, DAZL, POSTN, RAB7A, GABRA1, TNFRSF1A, EPHB6, NPAS4, PLXNA2, ACTG1, MYH9, LOXL1, TERT,
NDUFA13, CRYAB, RUVBL2, SLC8A1, MAST2, SLC28A3, TNFRSF9, PGD, BCL6, SPPL2B, KCNA3, GP1BA, ATL1, NDC80, LSP1, NCR3, CLDN14, KIR2DL5A, MAP2K1, APOL1, CFLAR, CDKN1B, KAT6B, MMAB, ABCG1,
LAT, CCAR2, PCBP2, SERPINE1, DGCR8, PRKAA1, MIAT, MARK1, SNX27, HP, CXCL13, SIRT5, ERCC8, SMAD2, MDM4, CD14, MIR24-2, PPARG, IL15, KLHL41, TERF1, MIR31, OCLN, MIR181A1, CAPN2,
PTGIR, PKMYT1, RBX1, GSPT2, ADAMTS8, RASSF10, SLC6A1, RNF5, MIR1-1, SLC25A24, COL15A1, ADAR, CYP2B6, MYC, FPR3, FOXA2, PARP1, OXTR, PDIA2, DPYSL3, DLX6, EFNB2, F11R, RPS19, HBA2,
BCYRN1, NTRK3, AGT, ITCH, BMP4, NQO2, MIR214, CHGA, MUC4, CUEDC2, HSPA4, BIRC5, CRYBA1, TRIM28, KLK7, IL27, MGAT5, COX6C, STMN1, LIPG, CD3G, RNF144A, ITGB3, XRCC4, MIR34A,
PURB, AQP1, CNGA3, BCL11B, UPP1, MID1IP1, TYMP, FLG, IFNA1, OPTN, C12orf42, OPHN1, IFIT3, HLCS, EPB41, SLC25A23, SUMO1, SPTBN2, PIN1, MCAM, PTGDR2, MTERF1, EPOR, TYROBP, CMKLR1,
STRA13, SLC25A36, FEN1, STX1A, PRKCQ, HCK, CD86, DUSP10, ALOX12, COX7A1, TNFAIP3, MYH10, MIR1285-1, CDSN, FZD9, POLD4, NEFH, FCGRT, C2, TIMP3, PTN, VPS53, PLXNA1, FGFR2, SNCA,
CCL17, FLOT2, PITPNM1, GFRA4, CD34, DNMT3A, HSD17B1, ERN1, PDC, CRTC1, CHMP3, SCN4A, APOBEC3G, ZNF141, PMEL, CD40LG, PRAM1, LILRA4, ADRB1, FRMPD2, CLDN7, MIR128-2, FNDC5, TRPM6, TRAF6,
KCTD9, SMAD3, TBXA2R, PKP2, IRS1, FLT3, LIF, RPGR, ADAM10, TRO, NR5A2, NKX2-5, SPRY2, CABYR, IL25, CCNA2, CELF3, RPL13A, PTPN1, DLL4, DEFA1, CD81, CCL18, SDHAF2, CXCR1,
GAPDH, ERBB2, HRH2, FIS1, ABCA4, CAND2, CDK5R1, DGCR6, CASP2, MAP3K2, ATRX, NRP2, MIA, GOLPH3, THBS1, EXOSC8, GNA12, NUTM1, STIM1, MCOLN1, COMT, PDE6B, PPP3CB, EGFR, TRIM25,
FZD6, DDR1, RLN2, SCGB1A1, TMPRSS6, AKT1, DCAF1, NEU1, TRPM8, SFTPD, USP16, IL7R, TAP2, IRF3, TRPC1, SH2D1A, CREB3L3, IFI16, XPC, CETP, PELO, MIR155HG, ITIH1, CKAP4, PROM2,
CYTH1, H2AX, MAPK8, ADRA1A, CDH5, IFNL3, NFATC4, CLIC1, ADCY10, HSP90AB1, SERPINC1, S100A2, NDUFS4, NRG3, MTOR, SDC3, F2, AKAP13, HOXA4, TAF4, CYBB, F7, HSF1, ETV1, PKD2,
ADRB3, CENPS, NPM2, XIST, CCDC28B, CD3D, CSF3, ARHGEF12, UQCC1, TIMP2, PKM, ACKR5, PPP2R5C, ENDOG, RNASE3, ATP1A3, RBM5, ESR2, ATP6V0A2, NLRP2, SERPINB4, ACTA1, GTF2H5, KCNQ1, NF2,
PRM2, MASP2, SLC29A4, ROBO1, GSTM1, HTT, FGFR3, FEZF2, NR3C1, GPN3, SLC2A4, REV1, NQO1, ETF1, SMAD7, ABL2, IL21, KLHL1, RPSA, DECR1, TGFB2, C1QBP, DLL1, MAL2, ITGA2B,
SLC27A1, ATR, GPR55, E2F5, ACHE, SLC2A1, EHMT2, MSH6, MT2A, THRB, SKP2, GNLY, CTBP1, EPHA2, IRF6, WASHC5, IDE, BCL2L1, TRIM8, PDCD1LG2, BRD1, GLRA1, KIR2DL1, NPY2R, SLC18A2,
CBL, TRPV1, MIR146A, PDE3A, EIF4ENIF1, NEU3, CENPH, XDH, TNFSF15, RAB27A, ZNF438, SLC10A1, CCK, NBN, FYN, IHH, DISC1, PPARA, APOBEC3F, NME1, MUC5AC, CYP2E1, DHCR24, CYTH3, LCAT,
ATG7, PDLIM7, AVPR2, ALPP, PTK2B, CRISP3, DSP, PLAAT4, ABCB1, TREM1, SP7, TNK2, IL7, VSIG4, SHH, PRDX2, ADAMTS5, CHMP2A, PER3, CD5, ABCC8, ARID3B, CD8A, FTO, P2RY2,
EMD, CCDC88A, ARAP3, VCAN, PRKAA2, CSH1, PTH2R, CCND2, IL18, LAMC2, CFD, NPR1, MUC2, VEGFA, EPB41L2, ANK1, LARS1, NFKB1, DNMT3L, PADI4, VCAM1, RECQL5, POR, EPHB4, KHDRBS1,
IL6, KCNMA1, SLIT2, CCL8, HLA-DQB1, KLF4, CEACAM5, MBP, SLC26A4, SLC8B1, E2F1, HIVEP3, TYR, RB1CC1, ARRB2, CACNA1G, PI3, HPR, CDC42, TP63, HDAC6, RAC1, FPR2, MMP1, CETN2,
AXIN2, SLC22A6, TRPV2, TGFBR2, DYRK3, ADIPOQ, VCP, ANGPTL4, PTGDS, PMAIP1, CHST6, DOCK8, GSTT1, CLDN6, GAS2L3, HPX, CDK2, BMPR2, MPL, CCR4, CD27, JAK3, GLO1, KDM1A, ARG1,
TNFRSF1B, C6orf89, IRF8, OSMR, CCNT1, TNFRSF19, MSH2, NOCT, APBA1, IL4I1, RCHY1, SDHB, SOCS1, TNFSF9, CD151, HCN2, SLC11A2, HRAS, NEUROG1, APOBEC3C, TRIM5, SLC30A4, UBE2C, PRKCZ, CLEC9A,
MRPL14, PPP1R10, CAPN3, SNAI1, RXRA, LIG3, MAPK14, HLA-E, MARK2, GPC1, GHRL, CCNA1, GH1, CRYGD, KCNJ2, PLAGL1, FMR1, CRHR2, PLK1, FASLG, EXOSC4, VAV2, TPO, NPPA, ITGAL,
ZFP36, FTL, CSNK1A1, PSIP1, NPM1, DLGAP5, CP, NSMAF, HOXA11, H4C14, TARDBP, STK16, ACTR2, SMARCA5, GRIN3A, DDIT3, EIF2S2, SKAP2, MRTFA, PVR, CSDE1, PARD6A, CSPG4, PTPN11, ACYP2,
CENPQ, ITGB2, UGT1A9, TRPV6, GIP, UBE2D1, CASP3, MFN2, SLCO1B1, F8, TRAF3IP2, CCR2, CASP8, C3, MMP2, DEFB4A, SDHD, DTX4, CEP290, NOX1, BAD, SLC7A1, CLTC, VBP1, TERF2,
CASP9, PHF10, LEP, INHBA, MAPT, IL5RA, QSOX1, ASS1, FASN, TSPY1, FPR1, GATA5, SPAST, CALM1, CDKN2B, NES, ANXA4, CD46, NTF3, TNFSF13B, FOXL2, PTP4A2, CENPP, EIF3I, PPP3R1,
RELA, YWHAZ, PSEN2, SOD3, FAS, VIM, MIR29A, GLRB, RUMY1, CTSL, GCLM, DYRK1A, SRCAP, MTDH, PTPN13, RET, SLC6A19, ITGA1, PDCD6IP, SLC25A11, CPLX3, NEDD8, CTCF, NTRK2, SOD1,
NASP, ACTC1, AXIN1, CAT, AICDA, GUSB, DDX3X, MYO18B, ICOS, SAG, NINL, MDM2, KCNK3, ALAD, PLXND1, LCN2, PDGFRB, POU4F2, FLNA, PSMB9, BEST1, LCE3D, GTF2E2, PTH1R, PAK1,
CD300A, OGG1, DSG3, NR5A1, UCP3, DRD4, IGFBP3, NECTIN1, MIR376A1, KAT2B, APEX1, WARS1, TJP1, GFER, ATP5F1E, ZNF148, DRD2, CD47, APLN, PTGES, CCR10, ALKBH5, PTPRE, ACD, KPNA2,
TNFRSF14, NEDD9, RSPO1, IST1, MAPRE1, CXCR4, VDR, SORBS2, MMP13, NEUROG3, LIMS1, TBL1XR1, SP1, TRAF2, CEBPB, PYCARD, ESM1, PITX2, LETM1, RORA, POLG, TBK1, MAP3K7, SLC10A2, CTTN,
ZNF346, CD1C, RARA, DPYSL2, F2R, PLA2G2A, SLC25A15, ITGB7, MIR124-1, MIR17HG, PTPN6, HBA1, CDC25C, ENTPD1, MMP12, PCNA, TRPV4, FUT3, CCR6, TXNRD1, SPDEF, SGPP2, TTN, TMSB10, PRKCE,
ITPR3, CALR, IL18R1, SELPLG, CHRNB1, ADAM33, CCL24, PDCD6, SP140, RAF1, AURKA, DDB2, COPS8, MFGE8, CHRM2, BLM, TGS1, OTUB1, LMNA, CHEK1, SCARB1, FOXP2, PTK2, POLK, TIMP1,
SNX20, CPT1A, CYP3A4, SLC6A3, GABBR1, PSEN1, GMFB, SIX1, PLG, APC2, PLS3, PRNP, GUCY1A1, SOX10, PTBP1, KCNJ11, ERAP2, CDC50A, ESRRA, RAMP3, KLC1, SEMA3E, BMAL1, LIN9, TLE5,
MICALL1, TM4SF5, RHO, ETS2, IAPP, HSD17B12, CCN4, KITLG, FHOD1, UBE2D2, RETN, ARX, RAG1, DPP4, MIR93, ESPN, STAT1, TNIP1, SERTAD1, PRKCB, PTPN14, FH, PROS1, DNM1L, SETD7,
CRIPTO, ESPL1, FGG, MAD2L1, APOB, ATP2C1, MAGED1, SCN9A, CXADR, TNNT1, DCTN4, CHI3L1, UBB, MIR199A1, FANCI, CD36, P2RX7, GEM, CFI, OIT3, POU2F1, NFIA, SETX, PHGDH, ZIC3,
KLRB1, SFRP1, CHEK2, TRPM2, VHL, TAC1, ITIH4, SBK2, MIR10B, MMP10, PER2, PLAUR, IL17A, MMP17, OXT, UBE2D3, CBS, CPB2, HACD3, DCXR, HIF1A, SREBF1, SYT14P1, MYOC, CISD1,
CEBPD, RUNX2, PIGR, C1QA, PPCS, GRIN2B, CKMT1B, PMP22, JAK2, LAMP1, HLA-DQA1, H2AZ1, S1PR3, JAZF1, DNMT3B, EGR1, PPP1CB, FOXO4, LIMD1, STATH, MIF, EGR3, PPFIBP1, CEACAM1, CD2,
HEXB, FURIN, RS1, PLD2, CSF3R, STIP1, FKBP8, MRC1, SLC5A8, SLC47A2, TREX1, CD40, KAT6A, CENPA, UGT1A7, PTPA, BMP15, ACTR3, FUT2, ADD2, POT1, PJA1, GHSR, SOS1, PECAM1,
TBX5, MAD2L1BP, REN, RUVBL1, CFTR, CLDN5, OCA2, EXOSC9, SLC16A2, SPAM1, IKBKB, GPS1, BASP1, COL7A1, PLCB1, F13B, SORL1, PROM1, SOX4, HPRT1, TOPBP1, TSC1, ROCK1, STAR, TRIP12,
TSC22D3, LINC-PINT, MIR7-3, KCNE1, FTH1, TCF3, PLCG1, PIK3CA, GPN1, ATG16L1, NFE2, ACE2, CDK9, HLA-DPB1, PLTP, BUB1B, HOOK1, TLR8, HIP1, CDCA5, RHOA, ABCD1, CTNNBL1, TXN, RARRES1,
CCN3, WT1, RPH3A, CCL28, FLOT1, NOD2, STOML2, RPS6KA1, PLSCR1, CD1A, POFUT2, CLCN4, CNN1, SFTPB, LCP1, PSMC5, GSTA2, SCG5, CD59, INS, ANAPC11, ABCG8, COL5A1, HIF1AN, MYOCD,
RBM14, STK38L, IL23R, GZMK, RBP4, DHFR, ARHGEF1, GPR183, SHANK3, LPL, SLC34A2, NUP133, TCOF1, PLP1, RILP, PIGV, ITGA7, HSPA1A, NKX2-1, SUZ12, CSNK2A1, ACTB, IFIT5, SSTR2, ANXA1,
TNFRSF21, ERG, PAX3, COX7A2L, KCNA5, CD1B, SOX6, UCP1, ADAM15, PICALM, KARS1, NUP107, AIFM1, AQP4, SFRP4, ADRA1B, LRP1, ARF6, PSTPIP1, SSRP1, SGK3, CTSD, MYOT, CUL4B, RPA1,
FCGR2C, AREG, EXOSC2, DICER1, ITGA2, BDNF, UGT1A6, HMGB1, CTNNBIP1, CLN3, ATF2, GUCY1B1, CDC25A, JUN, MIR130A, CEBPA, LCT, EXOSC1, ENPP2, RORC, F2RL2, RYR2, COMMD6, CHD1, WDR48,
SLC25A25, SHC1, COL9A2, HACL1, CHERP, KIR2DS1, SOCS3, F2RL1, NCAM1, BRPF1, CSE1L, BECN1, RIGI, ASCL1, IL12B, CD109, SMO, APOE, TCF7L2, LSR, ROR2, CLIP1, H4C16, DLG4, VKORC1,
BNIP3L, GDF5, SMARCA1, HGF, SLC6A4, VAPB, DOK7, THPO, GYPC, PIDD1, BIN1, FKBP5, PLAU, TNC, INSR, MSTN, SLPI, PROX1, CDK16, KATNB1, KDM5B, DRD1, GCH1, CLDN1, CBX1,
SLIRP, ULK1, CDC25B, CPAP, TREM2, LRRK2, CLC, MICA, MPO, SLC16A1, P2RY8, NR1H3, AGER, NUDT1, CCL26, CTLA4, H2AC20, EGLN2, FGF10, BCO2, SNRPA, SLC14A1, MAX, TYRP1, VWF,
TCF4, SLC2A9, FOXP3, CEACAM6, ATF3, TSHR, HSD11B1, CCL5, BRD4, LGALS8, TRPA1, ABCA1, KIF5A, ATG13, PAK2, ARHGEF11, SSH1, FANCC, STS, PAG1, RUNX1, BATF, ITGA5, PLA2G4A, COMMD1,
SEC62, ALOX5AP, FXYD1, GZMB, SQSTM1, TF, PCSK9, MKI67, CIDEA, MSR1, FRS2, CYP2C19, LILRA2, PARK7, KCNJ5, CRLF2, RHEB, TIMM21, RBBP7, TSG101, RGR, PERP, CLOCK, PREP, APBA2,
PADI2, FBXL5, TNFRSF11B, DKK1, CFB, KCNJ3, TSC2, KMT2A, AGO2, UBC, FOLH1, TBX21, AIMP2, SELP, HSBP1, CDKL5, ACO1, LAMTOR5, UBQLN1, ADAMTS9, TAF7, PRKAG2, RNF41, LOXL2, C8G,
EDN3, TCF21, PTTG1, APOA5, RPLP1, FGF21, GLS, CHRM3, APOBEC3A, HEXIM1, IKZF1, HBB, LANCL2, CD74, F13A1, SLC25A13, CD180, MIR126, PRODH, ADORA3, CST8, TNPO1, NLRP3, THBD, TRPM1,
IGHM, ARRB1, MYO5B, NUCB1, HOXD3, STAMBP, OGN, EXOSC3, B3GNT1, IL13, SPINT2, LRRC26, CRP, MAFA, SORT1, ADA, EP300, CALCA, NEUROD1, WDR82, TIGIT, ASH1L, AFG3L1P, FCGR2A, HSPA9,
HAND1, SLC31A1, PTP4A1, BACE1, NGFR, ELF3, ANGPT1, NFATC3, GALE, LATS2, PNPT1, KPNB1, CD9, SCO2, MITF, AMBP, VAPA, ATP7B, PLEKHM3, ANGPT2, EOMES, ADIPOR1, RBSN, PKD1, TPP1,
PTPRS, SPARC, IL2RA, TOR1A, MCM10, CSK, TPMT, LDLRAP1, GABRG2, CLEC4M, MIR517C, CYP11B2, ORAI1, MCM2, FN1, FABP4, GSPT1, HLA-DRB1, CLP1, SLC29A2, TOP1, DLX2, DCTN2, MIR98, VENTX,
CHRNB2, INHA, LTB4R2, PDHA1, CD55, ESR1, FGF18, NME2, CADM1, MIR191, CD44, CRTC2, NOS3, ADSL, HSPA5, RHAG, MIR18B, ANKRD26, CACNA1C, C1R, RNF8, CCL20, IL6R, TUBA1A, SEPTIN7,
AHR, CREBBP, STAT3, LGALS3, ROCK2, EXOSC5, BRCA1, CDKN2A, CYP2C9, MALSU1, SRRM4, TMPRSS2, RBM24, KIR3DL2, TRB, PRKDC, RHOC, USH2A, MEN1, ARID1A, STAM, ALDH3A2, ETV4, GATA2, LVRN,
MX1, CXCL14, PARL, GRB2, GOT1, ERBB3, FOXO3, SPRED1, KMT2B, GLA, CXCL11, ICAM1, STAT5B, ATP2A3, GLUD2, CORIN, AKT1S1, CENPU, SPHK2, LPA, XRCC6, STAT4, PON3, SMAD4, FCGR3B,
L1CAM, PDGFB, TNFAIP6, IL33, DHODH, MEOX2, PIK3C2B, CHUK, ROPN1, TPT1, APOA4, CAST, GM2A, RAD9A, SLC4A1, CDK1, RPS5, TOMM22, CD274, RUNX1T1, GOLM1, NPC2, PIM1, RAD51, TET2,
TRG, STUB1, CD70, SLC25A42, RPLP2, MTM1, TRHR, CDK6, DNMT1, MIR520G, ABCC1, MATN2, H19, AMFR, DSTN, SLC22A8, MYH7, MEDAG, DDB1, SCNN1A, TDP1, SNCAIP, XBP1, DIXDC1, HTRA1,
MAOB, RREB1, IL33R, OPRK1, HOPX, VAV3, TNNT2, MT-CYB, PXN, ITIH3, CNOT8, PHB1, MMS19, MLANA, OPRM1, DLG1, CIDEB, AIM2, IDUA, MGLL, RGS3, MT-ATP6, CD28, BCAP31, LRRC4,
MIR122, ELMOD3, SP100, PDCD1, MECOM, ARHGDIA, GNAI3, RECQL4, CFHR1, ITGA3, ADAM9, ERBB4, SLC30A2, ETV6, SEC24C, SH3KBP1, CXCR3, PPP2R2C, KDR, HCRT, TOLLIP, NMNAT1, TP53BP1, UBE2K, TPI1,
HOXA9, LRAT, RB1, EDNRB, PILRA, VPS29, ADARB1, S100A9, PTEN, ORM1, SLC22A12, HAVCR2, COL6A1, CBX5, MRE11, EPHB2, CTH, PDGFD, GCG, PPIA, PF4, TAP1, IGF2, MIR299, CDK4,
MME, MUS81, NFU1, TP73, NAA10, ADRM1, ADAMTS4, CCL3, ADAMTS1, IL20, CXCR6, CDK5RAP1, CAMP, PGR, AHSP, C1QTNF5, ZMYND11, YY1, ALOX5, GAD1, PPBPP1, SHMT2, CDC6, MRC2, USP12,
NLRP4, HOXC6, MBD5, ATP1A1, BARD1, NTS, IKBKE, EDN1, GDNF, NHERF1, LRIG1, NCK1, BGN, RCOR1, IQGAP1, APC, EIF2B1, PRP4K, RUNX3, PRL, SLC25A29, TAFAZZIN, GATA4, HOXC11, ABCA3,
KMT2E, PSMD5, FLT1, SLC25A37, MED26, HPSE, PIP5K1A, TNFRSF12A, SIRPA, ARF4, CLINT1, CSNK2B, TNPO2, NRP1, PPP1R1B, PML, DAXX, FXYD5, CYP26A1, C1S, ACACA, RPS3, TLR2, PAK4, MIR424,
GAS6, XRCC5, ALDH1A1, PDZD2, BACE2, ADAM28, HGS, PRPF19, CGB3, IL5, BRAF, SPRR3, PPP1R26P1, PIK3C2A, DDR2, MYLIP, NLGN1, FRG1, MID1, FHIT, CTSB, SEMA3B, PKN2, CCL22, SLC23A2,
ENPP3, PDX1
